Organism: Gallus gallus
Source: Gene Ontology annotations
Aspect: molecular function
Evidence codes: IEA electronic annotation

Genes annotated directly (2):
- GTPBP2 (GTP binding protein 2): enables, IEA
- NEMF (nuclear export mediator factor): enables, IEA

GO term: alpha-aminoacyl-tRNA binding
Binding to an alpha-aminoacyl-tRNA.
Identifier: GO:1904678
Parent terms: is a RNA binding
